Structure: metathoracic leg hair plate
Species: Drosophila melanogaster
Database: Alliance of Genome Resources curated wild-type expression
Description: Hair plate found on the adult metathoracic leg.
Identifier: FBbt:00100299
Synonyms: metathoracic hair plate
Parent terms: is a hair plate; part of metathoracic leg

Genes expressed here (1):
- smid (smallminded): (adult stage, in situ reporter) PMID:11077417
